Vulcanisaeta distributa DSM 14429: curated Gene Ontology annotations
Source: UniProt-GOA
Evidence codes: IDA direct assay

S-adenosyl-L-methionine binding (molecular function, GO:1904047)
- Vdis_0418 (16S rRNA aminocarboxypropyltransferase): enables, IDA PMID:27084949
